Gene list: regulation of defense response to bacterium (GO:1900424)
Species: Caenorhabditis elegans
Database: WormEnrichr library GO Biological Process AutoRIF Predicted zscore
Set type: genes predicted for the term from their co-expression with genes already linked to it

Genes (200):
aakg-1, aakg-4, acl-12, acy-4, aex-3, akap-1, arrd-11, B0403.3, B0462.5, bam-2, bris-1, brp-1, C07E3.3, C08F11.3, C18B2.4, C24A8.6, C26D10.6, C27B7.9, C32F10.4, C44H9.5, camt-1, cebp-1, ced-1, cest-26, ckr-2,
clc-25, clec-146, clp-4, crh-1, crim-1, cyp-32A1, cyp-33C7, cyp-34A9, daf-5, dap-1, DH11.5, dip-2, dkf-2, dlk-1, dod-3, dpy-21, dyn-1, E04F6.8, E04F6.9, egl-10, egl-4, egl-44, egl-8, ephx-1, F08B12.4,
F13D12.3, F18G5.6, F20D1.3, F20D6.8, F21A3.11, F26F12.3, F26G1.2, F28C1.3, F32B5.6, F37C4.5, F40A3.1, F40F8.5, F42C5.4, F45D3.4, F46G10.2, F47B8.2, F54F7.2, F56H9.2, F58H1.7, fat-5, fbxl-1, flp-15, fmil-1, frl-1, frm-7,
frpr-19, ftn-1, gid-2, gpb-1, gpcp-1, H06I04.6, hda-4, hen-1, hif-1, hil-1, hlh-30, igeg-1, ins-17, ipla-2, ipla-7, jip-1, K09F6.10, K09F6.9, K10C3.4, klp-4, kpc-1, let-23, let-526, lin-59, lro-1,
M01H9.3, M02E1.1, M163.1, mdt-15, mef-2, mig-38, mnk-1, msa-1, nadk-1, nas-5, nceh-1, ncr-1, nep-26, nfki-1, nhr-3, nhr-5, nhr-88, nhx-4, nlp-59, nlp-8, npr-28, nrx-1, nssp-41, olrn-1, par-1,
plc-1, plx-1, ptp-3, pvf-1, R02F2.1, R04E5.8, R05G6.10, R06C1.6, R10E8.8, R11F4.1, rbc-1, rbf-1, saeg-1, sbp-1, scd-1, scrm-1, sea-2, ser-4, siah-1, sipa-1, sma-9, sod-4, sqr-1, sue-1, swt-1,
swt-6, syx-2, T04C9.1, T07F12.4, T12A7.2, T12D8.5, T27F6.8, tax-6, tbc-14, tmem-184, tmyb-1, toe-4, tpa-1, tps-1, ttm-2, ttr-25, ttr-5, ttr-51, tub-2, ubc-8, unc-103, unc-16, unc-33, unc-34, unc-43,
unc-51, unc-53, unc-73, unk-1, vhp-1, W01F3.2, W06H8.6, W09D10.4, Y105C5A.8, Y22D7AL.15, Y39G10AR.11, Y43F8C.3, Y54G2A.11, Y54G2A.26, Y57G11C.18, Y69H2.3, ZC443.3, zfh-2, zfp-1, ZK1055.6, ZK1290.5, ZK154.6, ZK355.2, ZK470.2, ztf-22
